Relations of Homo sapiens MUC1 in curated interaction databases, through Pathway Commons

MUC1 interacts with ABL1 (IntAct/BioGRID/HPRD) [PMID 16888623]; ACTA2 (IntAct/BioGRID) [PMID 28514442]; ACTBL2 (IntAct/BioGRID) [PMID 28514442]; ADAM33 (BioGRID) [PMID 32296183]; ADGRB3 (IntAct/BioGRID) [PMID 32296183]; ADIPOQ (IntAct/BioGRID) [PMID 32296183]; ANKRD46 (IntAct/BioGRID) [PMID 32296183]; APC (BioGRID/HPRD) [PMID 15020226]; APOA2 (IntAct/BioGRID) [PMID 32296183]; APP (IntAct/BioGRID) [PMID 32296183]; AQP1 (IntAct/BioGRID) [PMID 32296183]; AQP2 (IntAct/BioGRID) [PMID 32296183]; AQP3 (IntAct/BioGRID) [PMID 32296183]; ARV1 (IntAct/BioGRID) [PMID 32296183]; ATP11C (IntAct/BioGRID) [PMID 28514442]; ATP6V0A1 (IntAct/BioGRID) [PMID 26186194, 28514442, 33961781]; ATP6V0A2 (IntAct/BioGRID) [PMID 26186194, 28514442, 33961781]; BAX (BIND) [PMID 15710329]; BCL2L2 (IntAct/BioGRID) [PMID 32296183]; BCL2L2-PABPN1 (IntAct/BioGRID) [PMID 32296183]; BMI1 (BioGRID) [PMID 27893710]; BRICD5 (IntAct/BioGRID) [PMID 32296183]; BTN2A2 (IntAct/BioGRID) [PMID 32296183]; C14orf180 (IntAct/BioGRID) [PMID 32296183]; C1GALT1 (BioGRID) [PMID 32296183].
MUC1 interacts with C2 (IntAct/BioGRID) [PMID 32296183]; C2CD2L (IntAct/BioGRID) [PMID 32296183]; C3orf52 (IntAct/BioGRID) [PMID 32296183]; CACNG1 (IntAct/BioGRID) [PMID 32296183]; CCDC115 (IntAct/BioGRID) [PMID 28514442]; CCDC167 (IntAct/BioGRID) [PMID 32296183]; CD47 (IntAct/BioGRID) [PMID 32296183]; CD53 (IntAct/BioGRID) [PMID 32296183]; CD68 (IntAct/BioGRID) [PMID 32296183]; CDKN1A (BIND) [PMID 15710329]; CLDN19 (IntAct/BioGRID) [PMID 32296183]; CLDN6 (IntAct/BioGRID) [PMID 32296183]; CLDND2 (IntAct/BioGRID) [PMID 32296183]; CMTM7 (IntAct/BioGRID) [PMID 32296183]; COL8A2 (BioGRID) [PMID 32296183]; CSGALNACT2 (IntAct/BioGRID) [PMID 32296183]; CTNNB1 (BIND/BioGRID/HPRD) [PMID 9139698, 9819408, 11152665, 11483589, 11877440, 12618757 and 2 more]; CTNND1 (BioGRID/HPRD) [PMID 11181067]; CTSA (BioGRID) [PMID 32296183]; CXCL16 (BioGRID) [PMID 32296183]; CXCL9 (IntAct/BioGRID) [PMID 32296183]; CYB5B (IntAct/BioGRID) [PMID 32296183]; CYP4F2 (IntAct/BioGRID) [PMID 32296183]; EDDM3B (IntAct/BioGRID) [PMID 32296183]; EGFR (BIND/IntAct/BioGRID/HPRD) [PMID 11278868, 11483589, 16983337, 21258405, 24658140, 25402006 and 1 more].
MUC1 interacts with EMC6 (IntAct/BioGRID) [PMID 32296183]; EMP3 (IntAct/BioGRID) [PMID 32296183]; ENTPD3 (IntAct/BioGRID) [PMID 32296183]; EP300 (IntAct/DIP) [PMID 22869720]; ERBB2 (BioGRID/HPRD) [PMID 11278868, 12939402]; ERBB3 (BioGRID/HPRD) [PMID 11278868]; ERBB4 (BioGRID/HPRD) [PMID 11278868]; ERG28 (IntAct/BioGRID) [PMID 32296183]; ESR1 (BioGRID) [PMID 16427018]; ESR2 (BioGRID) [PMID 29509190]; EZH2 (BioGRID) [PMID 28785086]; GALNT1 (HPRD) [PMID 9295285]; GALNT10 (HPRD) [PMID 12417297]; GALNT12 (BioGRID/HPRD) [PMID 12135769]; GALNT15 (HPRD) [PMID 15147861]; GALNT2 (HPRD) [PMID 12754287]; GALNT4 (BioGRID) [PMID 12754287]; GAST (IntAct/BioGRID) [PMID 32296183]; GDNF (IntAct/BioGRID) [PMID 32296183]; GOLT1B (IntAct/BioGRID) [PMID 32296183]; GPR108 (IntAct/BioGRID) [PMID 32296183]; GRB2 (IntAct/BioGRID/HPRD) [PMID 7664271, 20936779]; GSK3B (BioGRID/HPRD) [PMID 9819408, 11152665]; HBD (BioGRID) [PMID 26186194]; HHATL (IntAct/BioGRID) [PMID 32296183].
MUC1 interacts with HIF1A (IntAct/DIP) [PMID 22869720]; HSP90AA1 (BioGRID) [PMID 16158055]; HSPA4 (BioGRID) [PMID 16158055]; ICMT (IntAct/BioGRID) [PMID 32296183]; IKBKB (BioGRID) [PMID 18037881]; IKBKG (BioGRID) [PMID 18037881]; INSIG2 (IntAct/BioGRID) [PMID 32296183]; IPO5 (BioGRID) [PMID 17500061]; ITGAM (IntAct/BioGRID) [PMID 32296183]; JUN (IntAct/BioGRID) [PMID 20697347]; JUP (BioGRID/HPRD) [PMID 9139698, 12939402]; LCK (HPRD) [PMID 14766232]; LYN (BioGRID/HPRD) [PMID 12750561]; MAL2 (IntAct/BioGRID) [PMID 32296183]; MALL (IntAct/BioGRID) [PMID 32296183]; MARCHF2 (IntAct/BioGRID) [PMID 32296183]; MET (IntAct) [PMID 22962849]; MFSD5 (IntAct/BioGRID) [PMID 32296183]; MIP (IntAct/BioGRID) [PMID 32296183]; MYADM (IntAct/BioGRID) [PMID 28514442, 32296183]; NDUFA3 (IntAct/BioGRID) [PMID 32296183]; NEU1 (IntAct/BioGRID) [PMID 32296183]; NINJ1 (IntAct/BioGRID) [PMID 32296183]; NINJ2 (IntAct/BioGRID) [PMID 32296183]; NKG7 (IntAct/BioGRID) [PMID 32296183].
MUC1 interacts with NUP62 (BioGRID) [PMID 17500061]; OPTN (HPRD) [PMID 10859271]; OR10AG1 (IntAct/BioGRID) [PMID 32296183]; PAQR6 (IntAct/BioGRID) [PMID 32296183]; PLN (IntAct/BioGRID) [PMID 32296183]; PLP1 (IntAct/BioGRID) [PMID 32296183]; PLPP6 (IntAct/BioGRID) [PMID 32296183]; PNLIPRP1 (IntAct/BioGRID) [PMID 32296183]; PPARG (BioGRID) [PMID 24292674]; PPIF (IntAct/BioGRID) [PMID 32296183]; PRKCD (BioGRID/HPRD) [PMID 11877440]; RFT1 (IntAct/BioGRID) [PMID 32296183]; RHD (IntAct/BioGRID) [PMID 32296183]; RPL11 (BioGRID) [PMID 35073964]; SCAMP5 (IntAct/BioGRID) [PMID 32296183]; SELENOK (IntAct/BioGRID) [PMID 32296183]; SERP2 (IntAct/BioGRID) [PMID 32296183]; SFTPC (IntAct/BioGRID) [PMID 32296183]; SIGLEC1 (HPRD) [PMID 10610356]; SLC22A1 (BioGRID) [PMID 31318583]; SLC30A8 (IntAct/BioGRID) [PMID 32296183]; SLC35B4 (IntAct/BioGRID) [PMID 32296183]; SLC35E4 (IntAct/BioGRID) [PMID 32296183]; SLC38A7 (IntAct/BioGRID) [PMID 32296183]; SMCO4 (IntAct/BioGRID) [PMID 32296183].
MUC1 interacts with SMIM1 (IntAct/BioGRID) [PMID 32296183]; SOS1 (BioGRID/HPRD) [PMID 7664271, 11278868]; SRC (BIND/IntAct/BioGRID/HPRD) [PMID 11152665, 11483589, 21798038]; TBP (BioGRID) [PMID 15710329]; TECR (IntAct/BioGRID) [PMID 32296183]; THBD (IntAct/BioGRID) [PMID 32296183]; TM6SF2 (IntAct/BioGRID) [PMID 32296183]; TMEM11 (IntAct/BioGRID) [PMID 32296183]; TMEM120B (IntAct/BioGRID) [PMID 32296183]; TMEM121 (IntAct/BioGRID) [PMID 32296183]; TMEM128 (IntAct/BioGRID) [PMID 32296183]; TMEM147 (IntAct/BioGRID) [PMID 32296183]; TMEM14A (IntAct/BioGRID) [PMID 32296183]; TMEM14C (IntAct/BioGRID) [PMID 32296183]; TMEM187 (IntAct/BioGRID) [PMID 32296183]; TMEM199 (IntAct/BioGRID) [PMID 28514442]; TMEM229B (IntAct/BioGRID) [PMID 32296183]; TMEM243 (IntAct/BioGRID) [PMID 32296183]; TMEM59L (IntAct/BioGRID) [PMID 28514442]; TMEM63B (IntAct/BioGRID) [PMID 28514442]; TMEM67 (IntAct/BioGRID) [PMID 28514442]; TMEM86A (IntAct/BioGRID) [PMID 32296183]; TMEM86B (IntAct/BioGRID) [PMID 32296183]; TMEM97 (IntAct/BioGRID) [PMID 32296183]; TMEM98 (IntAct/BioGRID) [PMID 32296183].
MUC1 interacts with TNFRSF10B (IntAct/BioGRID) [PMID 32296183]; TNFRSF1A (BioGRID) [PMID 18037881]; TNFSF9 (IntAct/BioGRID) [PMID 28514442]; TP53 (BIND/BioGRID) [PMID 15710329]; TRAM1L1 (IntAct/BioGRID) [PMID 32296183]; TWIST1 (BioGRID) [PMID 31308076]; U2AF2 (IntAct) [PMID 22905162]; UNC50 (IntAct/BioGRID) [PMID 32296183]; VAMP2 (IntAct/BioGRID) [PMID 28514442]; VAMP5 (IntAct/BioGRID) [PMID 32296183]; VKORC1 (IntAct/BioGRID) [PMID 32296183]; WWP1 (BioGRID) [PMID 35264565]; ZAP70 (HPRD) [PMID 14766232]; ZDHHC21 (IntAct/BioGRID) [PMID 32296183].